# G protein-coupled adenosine receptor signaling pathway

Organism: Gallus gallus
Source: Gene Ontology annotations
Aspect: biological process
Evidence codes: IBA biological aspect of ancestor; IEA electronic annotation

The series of molecular signals generated as a consequence of a receptor binding to extracellular adenosine and transmitting the signal to a heterotrimeric G-protein complex to initiate a change in cell activity.

Genes annotated directly (6):
- ADORA3 (adenosine A3 receptor): involved in, IEA; IBA
- P2RY12 (purinergic receptor P2Y12): involved in, IEA
- GNAI2 (G protein subunit alpha i2): involved in, IBA
- ADORA2B (adenosine A2b receptor): involved in, IEA
- ADORA2A (adenosine A2a receptor): involved in, IEA; IBA
- ADORA1 (adenosine A1 receptor): involved in, IEA

Identifier: GO:0001973
Synonyms: adenosine receptor signaling pathway, G-protein coupled; adenosine receptor signalling pathway; P1 receptor signaling pathway
Parent terms: is a G protein-coupled purinergic receptor signaling pathway
